blastocyst growth
Bos taurus, Gene Ontology annotations

An increase in size of a blastocyst due to expansion of the blastocoelic cavity cell shape changes and cell proliferation.

Identifier: GO:0001832
Parent terms: is a developmental growth; part of blastocyst development
Child terms with annotated genes: trophectodermal cell proliferation (1)
Aspect: biological process
Evidence codes: IEA electronic annotation

Genes annotated directly (1):
- NBN (nibrin): involved in, IEA

Further genes annotated to more specific terms (1):
ZPR1
